papillary muscle hypoplasia
Mus musculus, Mouse Genome Informatics, Mammalian Phenotype annotations of single-gene genotypes

decrease in the number of normal cells in normal arrangement in the papillary muscle, typically resulting in decreased size

Identifier: MP:0004061
Synonyms: hypoplastic papillary muscle
Parent terms: is a decreased papillary muscle size

Genes whose perturbation gives this phenotype (1):
- Mospd3 (motile sperm domain containing 3): Mospd3<Gt(PT1-ATG)124Wrst>/Mospd3<Gt(PT1-ATG)124Wrst> PMID:15533722
